Organism: Homo sapiens
Source: miEAA, NPInter mature

microRNAs (3):
- hsa-miR-1226-3p
- hsa-miR-125b-5p
- hsa-miR-769-3p

microRNA set: ZNF395
